# skin fibroblast

Organism: Mus musculus
Source: TISSUES (Jensen lab), knowledge channel; confidence from 1 to 5
Aspect: BrendaTissueOBO

Genes annotated directly (1):
- Cflar (CASP8 and FADD-like apoptosis regulator): confidence 4, UniProtKB-RC

Identifier: BTO:0001255
Parent terms: is a fibroblast; part of skin
